lymphocytic gastritis
Homo sapiens, Harmonizome dataset DISEASES Text-mining Gene-Disease Association Evidence Scores

Set type: disease
Association: gene-disease associations from automated text-mining of biomedical literature
Measurement: association by text-mining

Genes (18):
BBX TIA1 GZMB B3GAT1 SLPI ATP12A ATP4A NDUFS4 CD79A CBLIF CD7 CD4 PRF1 CCK ALB VDR HLA-B FASLG
